Organism: Homo sapiens
Source: Harmonizome dataset CCLE Cell Line Gene CNV Profiles (part 1 of 2)
Set type: cell line
Association: gene-cell line associations by copy number variation of gene across cell lines
Measurement: copy number variation by microarray

High copy number (2047):
GAS2L2, RDM1, MIR331, NTN4, ZC3H11D, IGF1, AP2B1, CCL14, CCL15, CCL16, CCL18, MIR135A2, APAF1, CCL23, MIR3685, WASHC3, NDUFA12, TMPO, PARPBP, SNORA53, TMPO-AS1, AMDHD1, PMCH, MMP28, ELK3,
STRADA, MIR4303, LYZL6, DRAM1, MIR1251, CCL3, CCL4, CCL5, PGBDF, CEP290, SLC25A3, TMTC3, VEZT, HEATR9, KITLG, FGD6, RASL10B, RLIG1, SNRPF, SLC9A7P1, SLFN14, PEX12, CCL15-CCL14, TAF15, LOC643770,
SNORD7, NUP37, IKBIP, RGS9, GNA13, METAP2, USP44, NR2C1, APOH, AMZ2P1, KRT19P2, MIR492, SUPT4H1, HSF5, RNF43, SEPTIN4, MTMR4, PITPNC1, CACNG1, HELZ, MIR634, CACNG5, AXIN2, CEP112, CLLU1-AS1,
CLLU1, PLEKHG7, BTG1, LOC400620, TBC1D3B, LOC729683, LIMD2, MIR4524B, MIR4524A, ABCA6, ABCA9, PRKAR1A, ABCA10, ABCA8, MIR635, FAM20A, WIPI1, SLC16A6, ARSG, CD300C, TTYH2, CD300LD-AS1, MGC16275, CD300E, DNAI2,
CD300LD, TEX2, GPR142, SNORD104, SNORA50C, KIF19, BTBD17, CD300LB, ERN1, RAB37, NAT9, MIR3615, SLC38A12, NHERF1, GPRC5C, CD300A, CD300LF, OTC, RPGR, MIR5047, DDX5, RASSF9, MILR1, MIR3064, POLG2,
NTS, LTA4H, GNPTAB, CHPT1, CDK17, SYCP3, MYBPC1, RMST, TANC2, HAL, CCDC47, LOC100132831, CCDC59, LIN7A, MIR617, MIR618, METTL25, MAOB, MAOA, NDP, DUSP21, RPL38, LRRC37A3, PPP1R12A, PSMD12,
FAM47B, CEP95, SMURF2, TSPOAP1-AS1, LINC00469, MAP2K6, CACNG4, SMG8, GDPD1, MIR301A, PRR11, MIR454, PECAM1, OTOGL, LINC01619, DCN, EEA1, NEDD1, CSH1, CD79B, GH1, ICAM2, PRR29, CSH2, SMARCD2,
DDX42, CSHL1, FTSJ3, PSMC5, TCAM1P, GH2, MAP3K3, TACO1, ACE, CYB561, KCNH6, SCN4A, SLC17A8, GAS2L3, ANO4, UTP20, SPIC, ARL1, SLC5A8, NR1H4, SOCS2-AS1, SOCS2, MRPL42, ABCA5, CRADD,
ALX1, MKRN9P, DYNLT3, XK, CYBB, SRPX, TSPAN19, USP9X, NYX, LINC01281, SLC6A15, LRRIQ1, LOC728084, GPR82, DDX3X, GPR34, MYF5, MYF6, PTPRQ, DIPK2B, GPKOW, PRAF2, WDR45, TFE3, CCDC120,
GRIPAP1, KCND1, OTUD5, KRABD4, PLEKHM1P1, ARHGAP27P1, MAGEB16, TLK2, SOX9, MIR4699, ACSS3, CFAP47, SLC35G3, SDK2, MIR5700, CEP83-DT, CEP83, PLXNC1, MIR4729, TMEM47, ATP2B1-AS1, YPEL2, DHX40, LINC00673, UBE2N,
SP6, SCRN2, LRRC46, MRPL10, OSBPL7, PRKCA, KERA, LUM, NOL11, SNORA38B, UBE2K, MGAT5B, LOC100507351, QRICH2, UBALD2, MFSD11, RNF157-AS1, FOXJ1, MIR636, METTL23, SRSF2, ST6GALNAC1, EXOC7, ZACN, DCAF7,
FLJ45079, KPNA2, LINC00674, LOC440461, AMZ2, SYNGR2, TK1, AFMID, SOCS3, IL40, BIRC5, TMEM235, TMC6, TMC8, DEPDC4, SCYL2, TNRC6C, ACTR6, GOLGA2P5, MIR1827, PRPSAP1, SPHK1, UBE2O, RNF157, SNHG20,
PPFIA2, SCARNA16, JMJD6, LINC02907, FAM47C, SPANXN5, CASK, XAGE5, XAGE3, INTS2, MID1IP1, PPP1R2C, FUNDC1, SYP, SLC38A5, PORCN, FTSJ1, PLP2, PQBP1, PRICKLE3, TIMM17B, ERAS, PIM2, SLC35A2, PCSK1N,
MAGIX, TBX2, NACA2, LINC02875, TBX4, MARCHF10, MXRA7, MRC2, MED13, UNC45B, SLFN5, SLFN12, SLFN13, TMCC3, SLFN11, BCOR, PTRH2, H2AP, PGS1, NME2, NME1-NME2, NME1, UTP18, TEX14, RAD51C,
SKA2, PPM1E, FAM47A, POC1B-GALNT4, GALNT4, ATP2B1, CLTC, SNORD1A, SNORD1B, ST6GALNAC2, PNPO, PRR15L, MIR152, COPZ2, CDK5RAP3, SP2, BRIP1, ZNF81, CHST7, ZNF182, KCNJ2, KCNJ2-AS1, MGAT4C, SLFN12L, CCER1,
LINC00615, GSPT2, MIR4316, AANAT, GALR2, SRP68, C17orf58, BPTF, UBAP1, SNORD121A, UBE2R2, C12orf42, STAB2, CCDC38, DCAF12, UBAP2, LOC283922, MPC1L, SSX7, SSX8P, MAGED1, MED14, ATP6AP2, CXorf38, EFHC2,
GAGE12C, EBP, GAGE1, GAGE5, GAGE4, GAGE6, WDR13, GAGE13, GAGE8, PAGE1, GLOD5, HDAC6, TBC1D25, FOXP3, PPP1R3F, SSX5, GAGE7, WAS, DGKK, GAGE12H, GAGE12I, GAGE12J, GAGE12B, GAGE12D, GAGE12E,
GAGE12F, GAGE12G, RBM3, SUV39H1, GAGE2D, GAGE2E, GAGE2A, GAGE2B, GAGE2C, GATA1, ZNF630, MIR4737, RNFT1, CA4, LOC653653, WFDC21P, SCARNA20, TBC1D3P1-DHX40P1, HEATR6, TMTC2, DNAH17, TRIM37, SNX11, SNORD1C, SNHG16,
PRCD, CYGB, RHBDF2, CBX1, NFE2L1, MIR1203, LINC01545, RGN, RP2, ZNF674-AS1, UXT, UXT-AS1, CXXC1P1, SLC9A7, KCNJ16, KCTD2, OTOP3, OTOP2, ATP5PD, MRPL58, CDR2L, HID1, SLC16A5, NT5C, ARMC7,
JPT1, SUMO2, NUP85, LINC00485, EPYC, ASCL1, NUDT10, NUDT11, FBF1, TRIM65, MRPL38, TRIM47, CDK3, WBP2, UNC13D, SSX3, EVPL, KIF24, NUDT2, MYORG, TRIM9, PAH, NR0B1, PHETA1, GRIN2C,
FDXR, SEC14L1, LANCL3, CCDC22, PAGE4, SSX1, CCNB3, AKAP4, RPS6KB1, CHCT1, PPM1D, GGA3, MRPS7, LOC100287042, MIF4GD, LINC02089, ACSF2, RSAD1, CHAD, CACNA1G-AS1, EPN3, MYCBPAP, SPATA20, SH2B3, CA10,
APPBP2, SLC41A2, ALDH1L2, ZNF674, MBTD1, CKAP4, TCP11L2, NUAK1, MIR5189, ZFPM1, SPAG9, MIR4497, TRPV4, GLTP, TCHP, GIT2, C12orf76, ANKRD13A, BANP, CYBA, IL17C, MVD, LOC643339, RBM10, NDUFB11,
UBA1, INE1, USP11, CDK16, ZNF157, SNORA11C, TIMP1, MIR4769, ARAF, JADE3, ZNF41, CFP, ELK1, DUSP6, LOC400548, CIBAR2, USH1G, LINC00311, LOC727710, MIR5093, H3-3B, GALK1, MIR4738, BMP15, FAM219A,
ENHO, SPMIP6, DNAI1, TEN1-CDK3, TEN1, ZNF469, UNK, ACOX1, USP36, MIR3678, NT5DC3, GRB2, KLHDC4, MAP1LC3B, HVCN1, PPP1CC, MAGEB2, MAGEB3, MAGEB1, MAGEB4, CCDC63, C16orf95, FBXO31, USP32, COX4I1,
TSPYL2, GPR173, KDM5C, PRRG1, VENTXP1, CACNA1F, MIR502, MIR188, MIR501, MIR532, MIR362, MIR500A, MIR500B, MIR660, USP27X-DT, KDM6A, USP27X, SLC25A19, BCAS3, PPP4R3C, ATXN2, MIR548F5, POLR3B, FOXN4, MRPL27,
EME1, LRRC59, ACACB, MIR3922, WASHC4, FICD, ISCU, SART3, CMKLR1, WSCD2, SIGLEC14, TMEM263, XYLT2, MTERF2, SLC7A5, JPH3, CA5A, POC1B, FAM222A, FAM222A-AS1, IFT81, MYL2, VHRT, MIR10A, HOXB4,
HOXB5, HOXB1, HOXB2, HOXB3, SYN1, SNAI3, SNAI3-AS1, ZDHHC7, RNF166, CNTFR, CCL19, CCL27, IL11RA, CCL21, GALT, SPATA31F1, CNTFR-AS1, SIGMAR1, ARID3C, DCTN3, RPP25L, FADS6, SMIM5, RECQL5, SAP30BP,
ERLN, ITGB4, KIAA0513, MIR4722, CTU2, CLMB, MIR1910, TDG, HSP90B1, UQCC6, MIR3652, GINS2, MMAB, TTC41P, MVK, GSE1, USP30-AS1, SVOP, DAO, ALKBH2, USP30, UNG, SSH1, LOC100287036, CYTH1,
LOC100505978, CRISPLD2, TASL, GK, ANAPC7, TCTN1, CUX2, ABI3, GNGT2, PHOSPHO1, FLJ40194, EMC8, DCAF8L1, MIR21, RIBC1, HSD17B10, SMC1A, IQSEC2, MAGEB18, MAGEB6, CLCN5, SSX6P, LOC284080, PWP1, PRDM4,
ASCL4, DLX3, DLX4, NGFR, ZNF652, TMEM92, SGCA, H1-9P, PPP1R9B, COL1A1, ANKRD40, LUC7L3, ABCC3, WFIKKN2, TOB1-AS1, TOB1, CORO1C, SELPLG, TMEM119, CRY1, MYO15B, TMEM94, LLGL2, TSEN54, CASKIN2,
RIC8B, RFX4, LOC100287944, SPATA2L, C12orf75, HOXB-AS3, HOXB6, HOXB7, HOXB13, PRAC2, PRAC1, MIR3185, HOXB8, TTLL6, MIR196A1, HOXB9, CALCOCO2, GIP, ATP5MC1, PABPN1L, SNF8, UBE2Z, IGF2BP1, TRAPPC2L, SPATA33,
CHMP1A, CDK10, CDT1, APRT, LOC400558, LINC00304, GALNS, ACSF3, SNORD68, DPEP1, SPG7, HSBP1, SHROOM4, CPNE7, PIEZO1, RPL13, HCFC2, NFYB, FOXF1, FENDRR, MTHFSD, FOXL1, FOXC2, FLJ30679, KCTD10,
UBE3B, SLC22A31, CDH15, ZNF778, KLHL36, COTL1, HSDL1, DNAAF1, TAB3, ATP2A2, GPN3, VPS29, FAM216A, RAD9B, PPTC7, ARPC3, ZCCHC14, B4GALNT2, PHB1, VMP1, DCAF8L2, MAGEB10, TUBD1, ITGA3, LOC728739,
NXPH3, PDK2, SAMD14, LOC146513, LINC00917, FOXR2, APPL2, SYCE1L, KCNG4, NUDT4, DDX53, CBLL2, YY2, TAF1C, ADAD2, CBFA2T3, CACNA1G, OSGIN1, EID3, GLT8D2, MLYCD, SPOP, USP10, MEAK7, SLC35B1,
WFDC1, CRAMP1, MBTPS1, NECAB2, UNKL, MIR4719, RRAGB, MIRLET7F2, MIR98, HUWE1, MIR221, MIR222, FTHL17, FAM120C, NOPCHAP1, TAC4, FLJ45513, KAT7, VPS9D1-AS1, VPS9D1, SCARNA23, PTCHD1, PHEX-AS1, SMPX, KLHL34,
LOC100288814, SLC38A8, UBQLN2, TBC1D3P2, SKAP1, MIR3177, FAM117A, URAHP, JPT2, ATP2C2, GAS8-AS1, PRDM7, DBNDD1, TMEM204, UQCC4, IRF8, ANKRD11, ABTB3, TSPAN7, USP51, MBTPS2, MYO1H, SPIRE2, ZNF276, NUDT7,
KLF8, ADAMTS18, ARX, POLA1, PCYT1B, PHEX, CNKSR2, PRSS27, OR2C1, MTRNR2L4, ZNF174, ZSCAN32, NAA60, ZNF597, C16orf90, SHROOM2, FAM9A, HCCS, SNORD60, MIR3180-5, RAB26, MIR4516, AFG3L1P, MIR1225, CLCN4,
PKD1, CCDC154, CLCN7, IFT140, SEPTIN9, BLTP3B, FAM9B, MAGEH1, MIR4536-1, WNK3, PHF8, NLRC3, FANCA, ZXDB, MEFV, OR1F2P, ZNF200, OR1F1, MIR3178, TIGD7, ZNF263, ZNF75A, LINC00921, ZFX-AS1, SUPT20HL1,
EIF2S3, PDK3, PRDX4, SMS, NTN3, TEDC2, TBC1D24, ATP6V0C, AMDHD2, CEMP1, ABCA17P, CCNF, IFT38, ZXDA, MLST8, AQP7, TRAF7, CASKIN1, GPR143, VCX2, MIR651, AMELX, PTX4, BRICD5, DNASE1L2,
E4F1, ECI1, PGP, LINC01203, GLRA2, GLG1, CENPBD1P, CLEC3A, CMTR2, CHST6, TMEM170A, ADAT1, GABARAPL2, KARS1, TERF2IP, EFCAB3, IGFALS, SPSB3, NUBP2, HAGH, EME2, MRPS34, NME3, DRC4, MAPK8IP3,
TELO2, SNORA64, SNHG9, SNORA10, SNORA78, RPS2, ZNF598, GFER, NHERF2, MSRB1, NPW, SYNGR3, RPL3L, NTHL1, NDUFB10, TBL3, NOXO1, RNF151, HS3ST6, FAHD1, LINC00254, MEIOB, CHST4, ZNF19, GSDMB,
TAT, NFX1, PAGE3, PAGE5, MTRNR2L10, VCF2, ITIH6, PMFBP1, CTRB2, TSR2, FGD1, SLX4, DNASE1, MC1R, LDHD, ZFP1, MARVELD3, TCF25, ZNF821, IST1, ATXN1L, SNORA70D, PHLPP2, DHODH, PKD1L3,
SNORD71, AP1G1, SRRM2, ELOB, SRRM2-AS1, ZSCAN10, ZNF213, ZNF205-AS1, ZNF205, PRSS21, SUPT20HL2, ZFX, CXorf58, KLHL15, ACOT9, MIR548AJ2, PRSS33, PRSS41, FLYWCH2, ZG16B, PRSS30P, KREMEN2, FLYWCH1, PRSS22, MIR4767,
ANOS1, VCX3B, AQP3, UQCRBP1, MSL3, LILRP2, VAT1L, ATXN3L, MIR4717, MIR3677, MIR940, RNPS1, TLR7, TMSB4X, FAM9C, EGFL6, GEMIN8, ABCA3, FANCB, MOSPD2, TUBB3, CALB2, RFWD3, MLKL, FA2H,
TSC2, WDR59, TSTD3P, MIR548Y, TBL1X, MCHR2-AS1, ZNF23, CDYL2, CHST11, CHMP5, CFDP1, PAGE2B, PFKFB1, SNORA11, MAGED2, TRO, DEF8, ZNF667-AS1, ZNF471, ZNRF1, HP, HPR, TXNL4B, GNL3L, DHX38,
NOL6, LIN28B-AS1, FAAH2, COQ3, CTRB1, PNISR, USP45, TNFRSF12A, HCFC1R1, CLDN9, CLDN6, APOO, MMP25, FAXC, IL32, LOC100128770, BICDL2, THOC6, PAQR4, PKMYT1, GREP1, BAG1, SPINK4, LILRB1, LILRB4,
WWC3, BCAR1, GS1-600G8.3, PRPS2, TLR8-AS1, TLR8, TCEANC, PIGA, VEGFD, ASB9, ASB11, PEG3-AS1, PEG3, PAWR, METTL2A, MIMT1, CCNC, UTP4, PRDM13, GPR63, NDUFAF4, FHL5, UFL1, MCHR2, FCAR,
NCR1, NLRP7, ALAS2, APEX2, ZNF667, MON1B, BEND2, TRAP1, CREBBP, ZNF835, SMIM17, POPDC1-AS1, POPDC3, B4GALT1, POPDC1, SMIM22, VCX, ROGDI, SAT1, EIF1AX, RPS6KA3, SCARNA9L, SCML1, RAI2, ZKSCAN2,
GLYR1, UBN1, ZC3H18, LILRA1, SUGT1P1, TRAPPC2, RAB9A, OFD1, ANKRD18B, CA5B, INE2, BMX, AP1S2, CLTRN, ZRSR2, TXNRD1, VSTM1, ZIM2, TARM1, LINC00648, FBXL9P, TMEM208, APTX, HACE1, ZNF582,
ANKS1B, OSCAR, DNAJA1, ZNF542P, MIR4643, ZNF582-DT, ZNF583, ADCY9, SMU1, MMS22L, PAGE2, KLHL32, ZPBP2, ZFP28, MAF, TSG1, ENKD1, C16orf86, GFOD2, DNAAF8, SEPTIN12, ZNF500, ZFHX3, EPHA7, ZFP90,
SLC12A4, DPEP3, DDX28, DPEP2, CTRL, POU3F2, FBXL4, CDH3, PREP, SPIN3, DMAC2L, CDKL1, MAP4K5, ATL1, SAV1, LIN28B, SNX3, NLRP2, LOC729609, MIR23C, MAP7D2, BCLAF3, AQP8, LCMT1-AS2, LOC554206,
PUDP, LCMT1, SCML4, CORO7-PAM16, CORO7, PAM16, VASN, FCSK, MYADM, LILRA2, PNPLA4, KIR3DX1, LAIR2, MID1, GPM6B, MIR2113, GRPR, ACE2, USP29, HSF4, MATCAP1, NOL3, FBXL8, EXOC3L1, TRADD,
B3GNT9, ELMO3, E2F4, MIR328, PHAF1, RPS5, CES4A, TMEM215, CES2, CES3, SIM1, CHTF8, HAS3, CNTNAP4, PDP2, CA7, MANEA, MTSS2, CIAO2B, CDH16, RRAD, NDUFA3, ARMC2, NIN, SESN1,
CEP57L1, SOCS7, UBALD1, C16orf96, GPR6, ZNF628, NAT14, SHISA7, UBE2S, ISOC2, CHP2, NLRP5, ERN2, PLK1, DCTN5, UBFD1, NDUFAB1, PALB2, LOC100506172, CCDC162P, TANGO6, SPACA5B, CD164, ZNF470, CDH1,
AGRP, RIPOR1, ACD, PARD6A, CARMIL2, CTCF, MIR4464, DNAJA3, HCCAT5, BACH2, DUS2, THAP11, EDC4, NRN1L, NUTF2, DPRX, PSKH1, PSMB10, LCAT, CENPT, SCML2, RS1, CDKL5, TSNAXIP1, HAPSTR1,
LOC284379, NUDT16L1, GP6, LASP1NB, L2HGDH, SPIN2B, MDGA2, MIR517B, MIR520G, MIR520D, MIR516B1, MIR518A2, MGRN1, MIR517C, MIR518D, MIR522, MIR521-1, MIR518A1, MIR519A1, MIR527, MIR520H, MIR516A1, MIR518E, NR2E1, DDX19A,
ST3GAL2, CACNG6, CACNG8, MIR935, GRIN2A, SH3KBP1, ARHGAP17, ZNF579, FIZ1, GLIS2, STS, DYNLRB2, SPACA5, MTRES1, SLC7A6OS, PLA2G15, SMPD3, SLC7A6, NFATC3, PRMT7, ESRP2, SBK2, SBK3, VAC14-AS1, ANXA2P2,
PTENP1, IL34, LOC100190986, NPIPB3, VAC14, LASP1, MIR4726, MIR4734, SPMAP1, MIR4727, SNORA21, RPL23, SMG1P3, CBFB, SLC7A5P2, HNRNPA1P10, TMC4, CNOT3, LENG1, FHOD1, SLC9A5, MBOAT7, PLEKHG4, NAGPA-AS1, CDIP1,
NMRAL1, HMOX2, PRSS3, POLE2, TFPT, TMEM186, PRPF31, ZSCAN5B, NAE1, LRR1, RIGI, RPS29, GALP, TMEM86B, PPP6R1, TOPORS, TZMP1, SPIN2A, MIR1323, MIR498, MIR512-2, MIR512-1, MIR520E, MIR519E, MIR515-1,
MIR515-2, MIR523, MIR525, MIR520C, MIR520A, MIR521-2, MIR519D, MIR526A1, MIR524, MIR520F, MIR517A, MIR520B, MIR518C, MIR518B, MIR518F, MIR526B, MIR1283-1, MIR519C, GPR179, MRPL45, EARS2, GGA2, CARHSP1, HSPBP1, TMEM150B,
TSEN34, PMM2, ZNF444, BRSK1, RPL28, IL11, KMT5C, COX6B2, TMEM238, GARIN5B, TMEM190, SSC5D, RBBP6, LINC01588, LINC01599, VCPKMT, SOS2, ARF6, VCX3A, USP31, HS3ST2, ACO1, NTSR1, SMPD2, MICAL1,
PPIL6, MIR1283-2, IL1RAPL1, MIR516A2, SYTL5, PSMD7, LRRC37A11P, NLGN4X, MIR4770, LINC00222, LOC652276, HSD11B2, MIR519A2, CACNG3, ANKS3, SCNN1B, PDHA1, RANBP10, LOC100506083, SEC63, ZNF331, MIR4768, DDX19B, ZBTB24, AARS1,
FBXO47, GJA10, MIR516B2, MIR526A2, EMP2, EPOP, NAGPA, OSTM1, CACNG7, PRKCG, TNRC6A, SLC5A11, ZNF524, CDC42EP5, LENG9, LOC100507501, FLJ42627, TFAP4, LENG8, CA5BP1, SRL, FOXO3, LAIR1, RPL36AL, MGAT2,
DNAAF2, LILRA4, ATG5, PRDM1, SOBP, PDSS2, LINC00659, PCGF2, CWC25, LILRB5, MLLT6, PIP4K2B, CISD3, PSMB3, COG7, LYRM2, GTF3C1, MDN1, LILRA3, OGFR, MRGBP, COL9A3, DPH3P1, TCFL5, DIDO1,
BHLHE23, GID8, ALG1, EEF2KMT, C16orf89, SLC17A9, IL21R-AS1, NLRP12, MIR372, MIR373, MIR371B, MIR371A, IL4R, ABAT, EXOSC6, NDUFB6, CRYBG1, MIR519B, NLRP13, KCTD19, ZNF787, ZNF865, TMEM231, FIG4, SCNN1G,
EPS8L1, NLRP4, NLRP8, RDH13, REPS2, PPP1R1B, LOC100131347, SPACA1, TPPP3, NLRP11, ZDHHC1, ATP6V0D1, MORN3, ORAI1, TMEM114, METTL22, MAP3K7, ZNF71, ADGRG2, PHKA2-AS1, PHKA2, MAP3K15, PPEF1, LILRA5, CHST5

Gene set: MDAMB361
